GO term: Golgi cisterna membrane
Species: Saccharomyces cerevisiae S288C
Database: Gene Ontology annotations
Description: The lipid bilayer surrounding any of the thin, flattened compartments that form the central portion of the Golgi complex.
Identifier: GO:0032580
Synonyms: Golgi apparatus cisterna membrane; Golgi stack membrane
Parent terms: is a organelle membrane; part of Golgi cisterna
Child terms with annotated genes: Golgi cis cisterna membrane (5)
Aspect: cellular component
Evidence codes: IBA biological aspect of ancestor; IEA electronic annotation

Genes annotated directly (3):
- YOL107W (uncharacterized protein): is active in, IBA
- AUR1 (inositol phosphorylceramide synthase): located in, IEA
- VPS74 (Vps74p): located in, IEA

Further genes annotated to more specific terms (5):
GOS1, MSC2, SED5, SFT1, YKT6
